Organism: Gallus gallus
Source: miEAA, miRBase Cluster precursor

microRNAs (2):
gga-mir-196-2, gga-mir-1732-1

microRNA set: chr2 32706292 32707567
